# LINC02338

Organism: Homo sapiens
Source: Enrichr library lncHUB lncRNA Co-Expression
Set type: genes whose expression correlates most with the named gene across public RNA-seq samples
Resource: https://amp.pharm.mssm.edu/lnchub/

Genes (100):
RFX4, KIF5A, NOVA2, GABRA2, SLC4A10, ENC1, SLC39A12, ELAVL3, MAP1A, CAMKV, ERC2, ATP1A2, HPCAL4, SV2A, SYN1, PRRT2, HTR5A, SH3GL2, TMOD2, DLGAP3, SLC17A7, TAFA1, NCAN, CA11, DLG2,
PNMA8C, SLC9A6, PACSIN1, CNTNAP1, CPNE6, NPTXR, ARHGEF9, STX1B, GRIN2B, BRSK1, TTYH1, LRRC4B, ASPNAT, TUBB2A, PRKCG, PTPN5, CTNNA2, GABRA4, FMN2, CACNG8, CHN1, GRIN1, SYT11, SCN2A, SLC12A5,
CTNND2, GPM6A, DLG4, SCN2B, RBFOX1, ELMOD1, ANK2, KIF1A, PHF24, ATP1B2, MYT1L, CELF5, CAMK2A, KLC1, BSN, SYT16, CLIP3, MLC1, PSD2, DNAJC6, ASTN1, GABRA5, DTNA, LGI1, SULT4A1,
SNAP25, NAPB, HEPACAM, RAB6B, SNCB, SLC1A3, CACNG3, KIF1B, PPP2R2B, ADGRB2, KIAA0513, SLC1A2, NCDN, SMIM17, CACNG7, PNMA2, CYP46A1, APC, SLCO1C1, KCNA2, SFXN5, CNKSR2, CREG2, SYN2, ABCD2
